Gene set: Glaucoma secondary to spherophakia/ectopia lentis and megalocornea ORPHA:238763
Species: Homo sapiens
Database: Enrichr library Orphanet Augmented 2021
Set type: genes associated with a disease
Resource: http://www.orphadata.org/

Genes (101):
- LAMB1 (laminin subunit beta 1)
- COL12A1 (collagen type XII alpha 1 chain)
- MYOF (myoferlin)
- MEDAG (mesenteric estrogen dependent adipogenesis)
- LOXL2 (lysyl oxidase like 2)
- CCN2 (cellular communication network factor 2)
- TAGLN (transgelin)
- ADAMTSL1 (ADAMTS like 1)
- GLT8D2 (glycosyltransferase 8 domain containing 2)
- TGFBI (transforming growth factor beta induced)
- SYDE1 (synapse defective Rho GTPase activating protein 1)
- AOX1 (aldehyde oxidase 1)
- APCDD1L (APC down-regulated 1 like)
- CALD1 (caldesmon 1)
- PARVA (parvin alpha)
- SNAI2 (snail family transcriptional repressor 2)
- THSD1 (thrombospondin type 1 domain containing 1)
- TIMP2 (TIMP metallopeptidase inhibitor 2)
- FAP (fibroblast activation protein alpha)
- COL6A1 (collagen type VI alpha 1 chain)
- ANTXR1 (ANTXR cell adhesion molecule 1)
- CCN4 (cellular communication network factor 4)
- TNS2 (tensin 2)
- C1R (complement C1r)
- BGN (biglycan)
- SRPX2 (sushi repeat containing protein X-linked 2)
- EXT1 (exostosin glycosyltransferase 1)
- AHNAK2 (AHNAK nucleoprotein 2)
- COL16A1 (collagen type XVI alpha 1 chain)
- EFEMP2 (EGF-like fibulin extracellular matrix protein 2)
- TWIST2 (twist family bHLH transcription factor 2)
- EHD2 (EH domain containing 2)
- FSTL1 (follistatin like 1)
- PRRX1 (paired related homeobox 1)
- GAS6 (growth arrest specific 6)
- COL5A1 (collagen type V alpha 1 chain)
- COL6A3 (collagen type VI alpha 3 chain)
- CAV1 (caveolin 1)
- MRC2 (mannose receptor C-type 2)
- MMP2 (matrix metallopeptidase 2)
- ISLR (immunoglobulin superfamily containing leucine rich repeat)
- ADGRL4 (adhesion G protein-coupled receptor L4)
- COL6A2 (collagen type VI alpha 2 chain)
- MXRA8 (matrix remodeling associated 8)
- FAM114A1 (family with sequence similarity 114 member A1)
- PALLD (palladin, cytoskeletal associated protein)
- LUM (lumican)
- LOX (lysyl oxidase)
- COL5A2 (collagen type V alpha 2 chain)
- FRMD6 (FERM domain containing 6)
- COL4A2 (collagen type IV alpha 2 chain)
- SSC5D (scavenger receptor cysteine rich family member with 5 domains)
- TGFB1I1 (transforming growth factor beta 1 induced transcript 1)
- EFEMP1 (EGF-like fibulin extracellular matrix protein 1)
- P4HA3 (prolyl 4-hydroxylase subunit alpha 3)
- CCDC80 (coiled-coil domain containing 80)
- TPM2 (tropomyosin 2)
- LOXL1 (lysyl oxidase like 1)
- DKK3 (dickkopf Wnt signaling pathway inhibitor 3)
- COL8A1 (collagen type VIII alpha 1 chain)
- VEGFC (vascular endothelial growth factor C)
- LTBP2 (latent transforming growth factor beta binding protein 2)
- COL1A1 (collagen type I alpha 1 chain)
- CD59 (CD59 molecule (CD59 blood group))
- LRRC15 (leucine rich repeat containing 15)
- COL4A1 (collagen type IV alpha 1 chain)
- FN1 (fibronectin 1)
- NRP1 (neuropilin 1)
- HTRA1 (HtrA serine peptidase 1)
- SYNC (syncoilin, intermediate filament protein)
- COL1A2 (collagen type I alpha 2 chain)
- HSPG2 (heparan sulfate proteoglycan 2)
- COL13A1 (collagen type XIII alpha 1 chain)
- FKBP9 (FKBP prolyl isomerase 9)
- NTN4 (netrin 4)
- NNMT (nicotinamide N-methyltransferase)
- POSTN (periostin)
- EMP1 (epithelial membrane protein 1)
- COPZ2 (coat protein complex I subunit zeta 2)
- FBN1 (fibrillin 1)
- PXDC1 (PX domain containing 1)
- IGFBP7 (insulin like growth factor binding protein 7)
- SRPX (sushi repeat containing protein X-linked)
- MMP14 (matrix metallopeptidase 14)
- IGFBP6 (insulin like growth factor binding protein 6)
- BMP1 (bone morphogenetic protein 1)
- OSMR (oncostatin M receptor)
- EPAS1 (endothelial PAS domain protein 1)
- ITGBL1 (integrin subunit beta like 1)
- HEG1 (heart development protein with EGF like domains 1)
- CCN1 (cellular communication network factor 1)
- C1QTNF5 (C1q and TNF related 5)
- LAMB2 (laminin subunit beta 2)
- CAVIN1 (caveolae associated protein 1)
- SERPINE1 (serpin family E member 1)
- CRIM1 (cysteine rich transmembrane BMP regulator 1)
- THBS2 (thrombospondin 2)
- COL3A1 (collagen type III alpha 1 chain)
- KIRREL1 (kirre like nephrin family adhesion molecule 1)
- THBS1 (thrombospondin 1)
- ITGB1 (integrin subunit beta 1)
